Organism: Homo sapiens
Source: Harmonizome dataset ENCODE Transcription Factor Binding Site Profiles
Set type: transcription factor binding site profile
Association: gene-transcription factor binding site profile associations by binding of transcription factor near transcription start site of gene in cell line
Measurement: transcription factor DNA-binding by ChIP-seq

Genes (2164):
A2ML1, A4GALT, AAA1, AAAS, AADACL4, AADAT, AAK1, AAMDC, AAMP, AANAT, AARD, AARS1, AARS2, AASDHPPT, AASS, AATF, ABCA1, ABCA15P, ABCA17P, ABCA2, ABCA3, ABCA4, ABCA8, ABCB10, ABCB6,
ABCB7, ABCB8, ABCB9, ABCC10, ABCC3, ABCC4, ABCC5, ABCD1, ABCD2, ABCD4, ABCE1, ABCF2, ABHD1, ABHD14A, ABHD14A-ACY1, ABHD14B, ABHD15, ABHD17C, ABHD18, ABHD3, ABHD4, ABHD5, ABHD6, ABHD8, ABI1,
ABI2, ABI3BP, ABLIM3, ABR, ABT1, ABTB2, ABTB3, ACAA1, ACACA, ACAD10, ACAD11, ACAD8, ACADSB, ACADVL, ACAP2, ACAP3, ACAT1, ACBD3, ACBD4, ACBD5, ACBD6, ACBD7, ACCS, ACER2, ACER3,
ACHE, ACIN1, ACKR1, ACKR3, ACO2, ACOT11, ACOT12, ACOT13, ACOT2, ACOT7, ACOX1, ACOX2, ACP2, ACP3, ACP6, ACRV1, ACSF2, ACSL3, ACSM1, ACSS1, ACSS2, ACTA2, ACTB, ACTG1, ACTL10,
ACTL6A, ACTL8, ACTL9, ACTN1, ACTR1A, ACTR1B, ACTR3, ACTR3B, ACTR6, ACTR8, ACVR1, ACVR1C, ACVR2A, ACY1, ACYP1, ACYP2, ADA, ADAM11, ADAM12, ADAM15, ADAM17, ADAM22, ADAM23, ADAM28, ADAM30,
ADAM32, ADAM33, ADAM8, ADAM9, ADAMTS1, ADAMTS10, ADAMTS12, ADAMTS14, ADAMTS15, ADAMTS16, ADAMTS17, ADAMTS19, ADAMTS2, ADAMTS3, ADAMTS4, ADAMTS5, ADAMTS6, ADAMTS7, ADAMTS8, ADAMTS9, ADAMTS9-AS2, ADAMTSL2, ADAMTSL4, ADAMTSL5, ADAP1,
ADAP2, ADAR, ADCK1, ADCK5, ADCY1, ADCY4, ADCY5, ADCYAP1, ADD2, ADGRA3, ADGRB2, ADGRB3, ADGRE2, ADGRG2, ADGRG3, ADGRL2, ADIRF, ADISSP, ADK, ADM, ADM5, ADNP, ADO, ADORA1, ADORA2B,
ADPGK, ADPRM, ADPRS, ADRA1B, ADRA1D, ADRA2A, ADRA2B, ADRB2, ADRB3, ADRM1, ADSL, ADSS1, ADSS2, AEBP1, AFAP1, AFAP1L2, AFF1, AFG3L2, AFMID, AFP, AFTPH, AGA, AGAP1, AGAP2, AGAP3,
AGBL1, AGBL3, AGBL5, AGFG1, AGMAT, AGO1, AGO2, AGPAT2, AGRN, AGTPBP1, AGTRAP, AHCY, AHCYL1, AHDC1, AHNAK, AHSA1, AHSA2P, AHSG, AIG1, AIMP2, AIP, AIPL1, AIRIM, AJAP1, AJM1,
AJUBA, AK3, AK9, AKAP1, AKAP12, AKAP5, AKAP7, AKAP8L, AKIRIN2, AKR1A1, AKR1B1, AKR1B15, AKR1C2, AKR1E2, AKR7A2, AKR7A2P1, AKT1, AKTIP, ALAD, ALCAM, ALDH16A1, ALDH1A2, ALDH1B1, ALDH1L1, ALDH1L2,
ALDH3A2, ALDH3B1, ALDH4A1, ALDH5A1, ALDH7A1, ALDH9A1, ALDOC, ALG10, ALG10B, ALG11, ALG13, ALG1L1P, ALG2, ALG3, ALG5, ALG6, ALG8, ALG9, ALK, ALKBH1, ALKBH2, ALKBH4, ALKBH5, ALKBH7, ALKBH8,
ALMS1, ALOX12P2, ALOXE3, ALPK3, ALPL, ALS2, ALS2CL, ALX1, AMACR, AMDHD1, AMDHD2, AMER1, AMFR, AMIGO2, AMIGO3, AMMECR1L, AMN1, AMOTL1, AMOTL2, AMPD3, AMZ1, ANAPC1, ANAPC10, ANAPC2, ANAPC5,
ANAPC7, ANG, ANGEL1, ANGPT1, ANGPT2, ANGPTL1, ANGPTL2, ANGPTL4, ANGPTL5, ANK2, ANK3, ANKAR, ANKFY1, ANKH, ANKHD1, ANKHD1-EIF4EBP3, ANKIB1, ANKK1, ANKLE1, ANKLE2, ANKMY1, ANKRD10, ANKRD11, ANKRD13B, ANKRD13C,
ANKRD13D, ANKRD16, ANKRD17, ANKRD18A, ANKRD18B, ANKRD18DP, ANKRD19P, ANKRD2, ANKRD20A2P, ANKRD20A3P, ANKRD20A4P, ANKRD20A5P, ANKRD26, ANKRD28, ANKRD30BL, ANKRD31, ANKRD34A, ANKRD36, ANKRD36B, ANKRD37, ANKRD39, ANKRD40, ANKRD42, ANKRD44, ANKRD45,
ANKRD46, ANKRD50, ANKRD52, ANKRD53, ANKRD6, ANKRD63, ANKRD9, ANKS6, ANLN, ANO3, ANO5, ANO6, ANO9, ANP32B, ANP32E, ANTXR1, ANTXR2, ANXA11, ANXA2, ANXA2P2, ANXA2R, ANXA4, ANXA5, ANXA6, ANXA7,
AOC2, AOX1, AP1AR, AP1B1, AP1B1P1, AP1G2, AP1S3, AP2A2, AP2M1, AP3B1, AP3M1, AP3M2, AP3S1, AP4B1, AP4E1, AP5M1, AP5S1, APAF1, APBA1, APBA2, APBA3, APBB1, APBB2, APEH, API5,
APLF, APLN, APLP2, APMAP, APOA1, APOA5, APOB, APOBEC1, APOBEC3B, APOBEC3C, APOBEC3F, APOC3, APOE, APOL2, APOL5, APOLD1, APOM, APOO, APP, APPL1, APPL2, APRT, AQP1, AQP10, AQP3,
AQP6, AQP7, AQR, AR, ARAF, ARAP1, ARC, ARF1, ARF3, ARF4, ARF5, ARF6, ARFGAP2, ARFGEF2, ARFIP1, ARFRP1, ARG2, ARHGAP10, ARHGAP11A, ARHGAP11B, ARHGAP12, ARHGAP17, ARHGAP19, ARHGAP19-SLIT1, ARHGAP20,
ARHGAP21, ARHGAP22, ARHGAP24, ARHGAP26, ARHGAP27, ARHGAP29, ARHGAP4, ARHGAP40, ARHGAP42, ARHGAP5, ARHGAP5-AS1, ARHGAP6, ARHGDIA, ARHGDIB, ARHGEF1, ARHGEF12, ARHGEF16, ARHGEF17, ARHGEF18, ARHGEF2, ARHGEF26, ARHGEF26-AS1, ARHGEF3, ARHGEF39, ARHGEF40,
ARID1A, ARID1B, ARID2, ARID4A, ARID4B, ARID5A, ARID5B, ARIH1, ARIH2, ARIH2OS, ARK2N, ARL15, ARL2, ARL2-SNX15, ARL2BP, ARL3, ARL4A, ARL4C, ARL5A, ARL5C, ARL6, ARL6IP1, ARL6IP5, ARL6IP6, ARL8B,
ARMC10, ARMC12, ARMC2, ARMC5, ARMC6, ARMCX5, ARMCX5-GPRASP2, ARMCX6, ARMH1, ARMH3, ARMH4, ARPC1A, ARPC3, ARPC4, ARPC4-TTLL3, ARPC5, ARPC5L, ARPP19, ARRB1, ARRB2, ARRDC1-AS1, ARRDC3, ARSA, ARSB, ARSI,
ARSJ, ARSK, ART4, ARTN, ARV1, ASAH1, ASAH2, ASAP1, ASAP1-IT1, ASAP2, ASAP3, ASB13, ASB3, ASB6, ASB8, ASB9P1, ASCC3, ASCL2, ASF1A, ASF1B, ASGR1, ASIC1, ASL, ASNS, ASNSD1,
ASPHD1, ASRGL1, ASS1, ASTL, ASTN2, ASXL2, ATAD1, ATAD2, ATAD2B, ATCAY, ATE1, ATF1, ATF4, ATF5, ATF7IP, ATG101, ATG12, ATG13, ATG16L1, ATG16L2, ATG2A, ATG3, ATG4C, ATL1, ATL2,
ATL3, ATM, ATMIN, ATN1, ATOH7, ATOH8, ATOX1, ATP10D, ATP11A, ATP11B, ATP11C, ATP13A1, ATP1A1, ATP1B1, ATP1B3, ATP2A2, ATP2B4, ATP5F1D, ATP5F1E, ATP5MC2, ATP5MC3, ATP5ME, ATP5MG, ATP5MJ, ATP5PB,
ATP5PF, ATP5PO, ATP6V0A1, ATP6V0A4, ATP6V0B, ATP6V0CP3, ATP6V0D1, ATP6V0E1, ATP6V0E2, ATP6V1A, ATP6V1B2, ATP6V1C1, ATP6V1D, ATP6V1F, ATP6V1G1, ATP6V1G2, ATP6V1H, ATP7A, ATP7B, ATP8A1, ATP8B2, ATP8B3, ATP9A, ATPAF2, ATRN,
ATRNL1, ATXN1, ATXN2L, ATXN3, ATXN7L1, ATXN7L2, ATXN7L3, ATXN7L3B, AURKAIP1, AVIL, AVPI1, AVPR1A, AVPR1B, AXDND1, AXIN1, AXIN2, AZGP1P1, AZI2, AZIN1, AZIN2, B2M, B3GALNT2, B3GALT4, B3GALT6, B3GAT2,
B3GAT3, B3GLCT, B3GNT2, B3GNT5, B3GNT7, B3GNT8, B3GNT9, B4GALNT1, B4GALNT4, B4GALT3, B4GALT4, B4GALT6, B4GALT7, B9D1, BAAT, BACC1, BACE1, BACE2, BACH2, BAD, BAG1, BAG2, BAG3, BAHCC1, BAHD1,
BAIAP2, BAIAP2L1, BAK1, BAMBI, BANF1, BANK1, BANP, BAP1, BARX2, BASP1, BATF2, BATF3, BAX, BAZ1A, BAZ1B, BAZ2A, BAZ2B, BBIP1, BBOX1, BBS1, BBS10, BBS12, BBS2, BBS4, BBS5,
BBX, BCAM, BCAP29, BCAP31, BCAR3, BCAS4, BCAT1, BCAT2, BCDIN3D, BCKDHB, BCL11A, BCL11B, BCL2, BCL2L1, BCL2L10, BCL2L11, BCL2L12, BCL2L13, BCL2L14, BCL6, BCL6B, BCL7C, BCLAF1, BCO2, BCR,
BCRP2, BCS1L, BDH2, BDKRB1, BDNF, BDNF-AS, BDP1, BECN1, BEND3, BEND6, BEST4, BET1L, BEX1, BFSP1, BGN, BHLHA9, BHLHE40, BHLHE41, BHMT, BICC1, BICD1, BICD2, BICDL1, BICDL2, BICDL3P,
BIK, BIN1, BIRC2, BIRC3, BIRC7, BIVM, BKGD, BLID, BLM, BLOC1S1, BLOC1S1-RDH5, BLOC1S2, BLOC1S3, BLOC1S4, BLOC1S5, BLOC1S5-TXNDC5, BLOC1S6, BLVRB, BMF, BMP1, BMP6, BMPER, BMPR1A, BMPR1B, BMPR2,
BNC2, BNIP1, BNIP2, BNIP3, BNIP3L, BOC, BOD1, BOD1L1, BOLA3, BOLA3-DT, BOLL, BORCS6, BPGM, BPI, BPIFA2, BPTF, BRAF, BRAP, BRAT1, BRCA1, BRCA2, BRD4, BRD7, BRD8, BRF2,
BRI3, BRI3BP, BRINP3, BRIX1, BRMS1, BRMS1L, BRPF1, BRPF3, BRWD1, BRWD1-AS1, BRWD3, BSPRY, BTBD1, BTBD17, BTBD18, BTBD19, BTBD7, BTBD8, BTC, BTD, BTF3, BTG1, BTG2, BTG3, BTN2A1,
BTN2A2, BTN2A3P, BTRC, BUB1, BUB3, BYSL, BZW1, C11orf16, C11orf24, C11orf71, C11orf86, C12orf42, C12orf56, C12orf57, C12orf71, C14orf119, C14orf132, C15orf40, C15orf61, C16orf46, C16orf86, C16orf95, C17orf100, C17orf58, C17orf75,
C18orf54, C19orf12, C19orf25, C19orf44, C19orf73, C1GALT1, C1orf115, C1orf122, C1orf174, C1orf198, C1orf21, C1orf220, C1orf35, C1orf50, C1orf52, C1orf54, C1orf56, C1QB, C1QBP, C1QC, C1QL1, C1QL3, C1QL4, C1QTNF1, C1R,
C1RL, C1RL-AS1, C1S, C20orf141, C20orf203, C20orf96, C21orf58, C22orf23, C22orf46P, C2CD2, C2CD3, C2CD4A, C2CD4B, C2CD5, C2orf42, C2orf66, C2orf69, C2orf81, C3orf18, C3orf36, C3orf49, C3orf52, C3orf80, C4orf33, C4orf36,
C4orf46, C5orf15, C5orf22, C5orf34, C5orf52, C6orf120, C6orf141, C6orf89, C7orf57, C8G, C8orf33, C8orf58, C8orf82, C9orf163, C9orf40, C9orf43, C9orf50, C9orf72, CA1, CA11, CA13, CA14, CA2, CA9, CAAP1,
CAB39, CAB39L, CABCOCO1, CABLES2, CACFD1, CACHD1, CACNA1C, CACNA1S, CACNA2D1, CACNA2D3, CACNB3, CACNG7, CACYBP, CAD, CADM1, CADM2, CADPS2, CAGE1, CALB1, CALB2, CALCB, CALCRL, CALHM2, CALM2, CALR,
CALR3, CALU, CAMK2D, CAMK4, CAMKK2, CAMLG, CAMTA1, CAMTA2, CAND1, CAP1, CAPG, CAPN1, CAPN10, CAPN11, CAPN5, CAPN7, CAPNS1, CAPRIN2, CAPSL, CAPZA2, CARD6, CARD8, CARD9, CARF, CARHSP1,
CARINH, CARM1, CARNMT1, CARS1, CARS2, CASC3, CASD1, CASK, CASKIN1, CASKIN2, CASP10, CASP2, CASP3, CASP6, CASP7, CASP8, CASP8AP2, CASP9, CATIP, CATSPER4, CATSPERD, CATSPERE, CATSPERG, CATSPERT, CAV1,
CAV2, CBFB, CBL, CBLB, CBLL1, CBLN2, CBR4, CBX2, CBX3, CBX4, CBX6, CBY3, CC2D1B, CC2D2B, CCBE1, CCDC102A, CCDC107, CCDC110, CCDC117, CCDC124, CCDC127, CCDC134, CCDC14, CCDC142, CCDC144A,
CCDC144BP, CCDC144CP, CCDC144NL, CCDC148, CCDC149, CCDC15, CCDC150, CCDC159, CCDC171, CCDC174, CCDC175, CCDC178, CCDC18, CCDC180, CCDC184, CCDC24, CCDC28B, CCDC30, CCDC38, CCDC39, CCDC40, CCDC42, CCDC43, CCDC47, CCDC59,
CCDC6, CCDC63, CCDC66, CCDC68, CCDC69, CCDC7, CCDC71L, CCDC73, CCDC8, CCDC80, CCDC81, CCDC82, CCDC83, CCDC85A, CCDC85B, CCDC87, CCDC88A, CCDC88B, CCDC88C, CCDC90B, CCDC97, CCDC9B, CCER1, CCKBR, CCL1,
CCL17, CCL20, CCL27, CCL7, CCL8, CCN1, CCN2, CCNA2, CCNB1IP1, CCNB2, CCNC, CCND1, CCND3, CCNDBP1, CCNE2, CCNF, CCNG1, CCNG2, CCNH, CCNI2, CCNJ, CCNK, CCNL1, CCNL2, CCNO,
CCNP, CCNT1, CCNT2, CCNYL1, CCP110, CCPG1, CCR1, CCR10, CCR5, CCR7, CCS, CCT2, CCT3, CCT4, CCT5, CCT6A, CCT6A3P, CCT7, CCZ1, CCZ1B, CD14, CD160, CD164, CD1B, CD1D,
CD200, CD209, CD22, CD24, CD274, CD276, CD2AP, CD2BP2, CD300LG, CD320, CD38, CD40, CD44, CD55, CD58, CD59, CD6, CD63, CD72, CD80, CD82, CD83, CD8A, CD9, CD93,
CD96, CDA, CDADC1, CDAN1, CDC123, CDC14A, CDC14B, CDC20, CDC20B, CDC25B, CDC26, CDC27, CDC34, CDC37, CDC37L1, CDC40, CDC42BPA, CDC42BPB, CDC42BPG, CDC42EP1, CDC42EP2, CDC42EP4, CDC42SE1, CDC42SE2, CDC7,
CDC73, CDCA4, CDCA8, CDH11, CDH13, CDH2, CDH22, CDH23, CDH24, CDH4, CDH9, CDHR2, CDIN1, CDIP1, CDIPT, CDK10, CDK11A, CDK11B, CDK13, CDK14, CDK17, CDK18, CDK19, CDK20, CDK2AP1,
CDK2AP2, CDK3, CDK5, CDK5RAP1, CDK5RAP3, CDK6, CDK8, CDK9, CDKL1, CDKL4, CDKN1A, CDKN1C, CDKN2A, CDKN2A-AS1, CDKN2AIP, CDKN2B, CDKN2B-AS1, CDKN2C, CDKN3, CDO1, CDON, CDPF1, CDR2L, CDRT15P3, CDS1,
CDS2, CDV3, CDX1, CDYL2, CEACAM1, CEACAM3, CEACAM5, CEACAM6, CEACAM8, CEBPA, CEBPB, CEBPD, CEBPE, CEBPG, CEBPZ, CECR3, CEL, CELF1, CELF3, CELF5, CELSR1, CELSR3, CEMIP, CEMP1, CENATAC,
CENPA, CENPB, CENPF, CENPH, CENPL, CENPM, CENPN, CENPO, CENPS, CENPS-CORT, CENPV, CEP104, CEP120, CEP126, CEP135, CEP152, CEP162, CEP19, CEP250, CEP350, CEP57, CEP57L1, CEP70, CEP76, CEP85,
CEP89, CEP95, CERCAM, CERK, CERS1, CES3, CES4A, CETN3, CETN4P, CFAP126, CFAP157, CFAP184, CFAP20, CFAP206, CFAP210, CFAP276, CFAP298, CFAP299, CFAP300, CFAP36, CFAP410, CFAP418, CFAP52, CFAP58, CFAP61,
CFAP68, CFAP69, CFAP73, CFAP77, CFAP90, CFAP95, CFAP97, CFAP97D1, CFDP1, CFL1, CFL1P1, CFLAR, CFLAR-AS1, CFP, CGB1, CGB2, CGB7, CGN, CGNL1, CGRRF1, CH25H, CHAC1, CHAC2, CHAF1A, CHCHD10,
CHCHD2, CHCHD4, CHCHD5, CHCHD6, CHCT1, CHD1L, CHD2, CHD3, CHD4, CHD5, CHD7, CHD9, CHDH, CHEK1, CHEK2, CHFR, CHGB, CHKB, CHKB-CPT1B, CHLSN, CHMP1B, CHMP2A, CHMP4A, CHMP4C, CHMP5,
CHMP6, CHP1, CHPF, CHPT1, CHRDL2, CHRM1, CHRM5, CHRNA1, CHRNA3, CHRNA5, CHRNA7, CHRNB4, CHRND, CHRNE, CHST11, CHST12, CHST13, CHST2, CHST7, CHSY1, CHSY3, CHUK, CHURC1, CHURC1-FNTB, CIAO1,
CIART, CIB1, CIB2, CIDEB, CILP, CIMIP2C, CIMIP5, CIMIP6, CIPC, CIRBP, CIRBP-AS1, CIROZ, CISD2, CISD3, CISH, CITED2, CITED4, CIZ1, CKAP2, CKAP4, CKAP5, CKB, CKLF, CKLF-CMTM1, CKS1B,
CKS2, CLASP2, CLASRP, CLCF1, CLCN2, CLCN3, CLCNKB, CLDN1, CLDN11, CLDN2, CLDN23, CLDN6, CLEC11A, CLEC12B, CLEC14A, CLGN, CLIC4, CLIC6, CLIP1, CLIP3, CLMB, CLMP, CLN3, CLNS1A, CLOCK,
CLPB, CLPSL2, CLPX, CLSPN, CLSTN3, CLTA, CLTB, CLU, CLUHP3, CLUL1, CLYBL, CMAHP, CMC2, CMIP, CMKLR1, CMPK1, CMPK2, CMSS1, CMTM2, CMTM3, CMTM4, CMTM6, CMTM8, CMTR2, CNDP2,
CNEP1R1, CNIH1, CNIH4, CNKSR2, CNKSR3, CNN3, CNNM2, CNNM3, CNNM4, CNOT10, CNOT11, CNOT2, CNOT3, CNOT4, CNOT6L, CNOT8, CNPPD1, CNPY1, CNPY2, CNPY3, CNPY4, CNST, CNTD1, CNTFR, CNTN5,
CNTNAP1, CNTNAP2, CNTNAP3B, CNTNAP4, CNTROB, COA1, COA3, COA5, COBLL1, COG1, COG2, COG3, COG5, COG6, COG8, COIL, COL11A1, COL12A1, COL13A1, COL14A1, COL16A1, COL18A1, COL19A1, COL1A1, COL1A2,
COL20A1, COL21A1, COL22A1, COL23A1, COL26A1, COL27A1, COL2A1, COL3A1, COL4A1, COL4A2, COL5A1, COL5A2, COL6A1, COL6A2, COL6A3, COL6A4P1, COL8A1, COL8A2, COL9A2, COLCA1, COLEC11, COLEC12, COLGALT1, COMMD10, COMMD2,
COMMD6, COMMD7, COMMD8, COMT, COMTD1, COPA, COPB2, COPE, COPG2, COPRS, COPS4, COPS5, COPS7B, COPS8, COPZ1, COPZ2, COQ10A, COQ10B, COQ2, COQ5, COQ6, COQ8B, CORIN, CORO1C, CORO2A,
CORO2B, CORO7, CORO7-PAM16, COTL1, COX11, COX14, COX15, COX20, COX4I1, COX6A1, COX6C, COX7A2L, COX7B, COX8A, COXFA4L3, CPA1, CPAP, CPD, CPE, CPEB1, CPEB2, CPEB3, CPEB4, CPED1, CPLANE1,
CPN2, CPNE1, CPNE2, CPNE3, CPNE4, CPNE7, CPNE8, CPPED1, CPS1-IT1, CPSF1, CPSF2, CPSF3, CPSF7, CPT1C, CPT2, CPZ, CR2, CRABP2, CRACR2A, CRADD, CRB2, CRBN, CRCP, CREB1, CREB3L1,
CREB3L2, CREB3L4, CREB5, CREBBP, CREBRF, CREBZF, CREG2, CRELD1, CREM, CRH, CRIM1, CRIP1, CRIP3, CRIPT, CRISPLD1, CRK, CRKL, CRLF3, CRLS1, CRNDE, CRTC1, CRTC2, CRTC3, CRY1, CRY2,
CRYBA2, CRYBB2P1, CRYBG1, CRYM, CRYZ, CSDE1, CSF1R, CSF3, CSGALNACT2, CSHL1, CSK, CSMD3, CSNK1A1, CSNK1G1, CSNK1G2, CSNK2A2, CSPP1, CSRNP1, CSRNP3, CSRP1, CSRP2, CST9, CSTF2, CSTF3, CT45A6,
CT62, CTBP2, CTBS, CTC1, CTCF, CTCFL, CTDNEP1, CTDSPL, CTDSPL2, CTH, CTHRC1, CTIF, CTNNA1, CTNNA3, CTNNBIP1, CTNNBL1, CTNND1, CTPS1, CTPS2, CTR9, CTRL, CTSA, CTSC, CTSD, CTSL,
CTSO, CTTNBP2, CTTNBP2NL, CTU1, CTXN1, CUL4A, CUL5, CUL7, CUTA, CUTC, CUX1, CUX2, CWC27, CWF19L2, CX3CL1, CXADR, CXCL12, CXCL2, CXCL3, CXCL5, CXCR4, CXCR5, CXorf58, CXorf66, CXXC1,
CXXC5, CYB561, CYB561D1, CYB561D2, CYB5A, CYB5B, CYB5D1, CYB5R1, CYB5R3, CYB5R4, CYBRD1, CYC1, CYFIP1, CYFIP2, CYLD, CYP11A1, CYP1B1, CYP20A1, CYP26A1, CYP26C1, CYP27B1, CYP2A6, CYP2D6, CYP2R1, CYP3A7,
CYP46A1, CYP4V2, CYP51A1, CYP7B1, CYREN, CYS1, CYSTM1, CYTH3, CYTH4, CYTL1, D2HGDH, DAAM1, DAAM2, DAB1, DAB2, DAB2IP, DACT1, DACT3, DAD1, DAGLA, DALRD3, DAPK1, DAPK2, DAPK3, DARS2,
DAZAP1, DAZAP2, DBF4, DBIL5P, DBNDD1, DBP, DCAF12, DCAF13, DCAF15, DCAF17, DCAF5, DCAF6, DCC, DCDC1, DCLK3, DCLRE1A, DCLRE1B, DCLRE1C, DCP1B, DCP2, DCTD, DCTN1, DCTN2, DCTN6, DCTPP1,
DCUN1D2, DCUN1D4, DCXR, DDAH1, DDAH2, DDB1, DDB2, DDHD1, DDHD2, DDI2, DDIAS, DDIT4, DDOST, DDR2, DDX10, DDX11, DDX18, DDX19B, DDX20, DDX21, DDX23, DDX27, DDX3X, DDX41, DDX42,
DDX46, DDX47, DDX49, DDX5, DDX52, DDX55, DDX6, DDX60, DEAF1, DECR1, DECR2, DEDD, DEDD2, DEF6, DEF8, DEFB121, DEFB123, DEFB132, DEK, DEMA1, DENND1A, DENND1B, DENND1C, DENND2C, DENND3,
DENND4A, DENND4B, DENND5B, DENND6B, DENR, DEPDC1, DEPDC1B, DEPDC4, DEPDC5, DEPP1, DEPTOR, DES, DESI2, DET1, DFFB, DGAT1, DGAT2, DGAT2L6, DGCR2, DGCR5, DGCR6, DGCR6L, DGKA, DGKD, DGKE,
DGKH, DGLUCY, DHDDS, DHFR, DHODH, DHRS12, DHRS13, DHRS3, DHRS4, DHRS4-AS1, DHRS4L1, DHRS7, DHRS7B, DHTKD1, DHX29, DHX33, DHX34, DHX35, DHX36, DHX38, DHX8, DHX9, DIAPH1, DIAPH2, DICER1,
DICER1-AS1, DIDO1, DIO3, DIP2B, DIPK2A, DIRAS2, DIRAS3, DIRC3, DIS3, DISC1, DISP1, DISP2, DKC1, DKK1, DKK2, DKKL1, DLAT, DLC1, DLEC1, DLEU1, DLEU2, DLG2, DLG4, DLG5, DLK2,
DLL3, DLL4, DLX1, DLX2, DLX3, DMAC2, DMAC2L, DMAP1, DMC1, DMD, DMKN, DMRTA1, DMTN, DMXL2, DNAAF1, DNAAF2, DNAAF3, DNAAF5, DNAAF9, DNAH10, DNAH11, DNAH3, DNAH7, DNAI7, DNAJA2,
DNAJA4, DNAJB14, DNAJB2, DNAJB5, DNAJB6, DNAJB8-AS1, DNAJC10, DNAJC11, DNAJC15, DNAJC16, DNAJC21, DNAJC22, DNAJC24, DNAJC28, DNAJC6, DNAJC7, DNAL1, DNASE1, DNASE2, DNER, DNLZ, DNM1, DNM1L, DNM2, DNM3,
DNMBP, DNMT3A, DNPEP, DNPH1, DNTTIP1, DOC2GP, DOCK3, DOCK4, DOCK5, DOCK6, DOCK8, DOCK8-AS1, DOCK9, DOK2, DOLK, DOP1A, DPAGT1, DPEP3, DPF2, DPF3, DPH1, DPH2, DPH3, DPH6, DPH7,
DPP3, DPP8, DPP9, DPY19L1, DPY19L2P3, DPY30, DPYD, DPYS, DPYSL2, DPYSL3, DPYSL5, DRAM1, DRC12, DRC2, DRD1, DRD3, DRG2, DROSHA, DSC2, DSC3, DSE, DSEL, DSN1, DSTN, DSTYK,
DTD1, DTL, DTWD1, DTWD2, DTX4, DUS4L, DUSP1, DUSP10, DUSP11, DUSP12, DUSP13B, DUSP14, DUSP16, DUSP18, DUSP19, DUSP2, DUSP22, DUSP23, DUSP28, DUSP3, DUSP4, DUSP5, DUSP6, DUSP7, DUT,
DVL1, DYNC1I2, DYNC1LI2, DYNC2H1, DYNLL1, DYNLL2, DYRK2, DYRK3, DYSF, DZIP1L, DZIP3, E2F1, E2F2, E2F3, E2F5, E4F1, EAF1, EMSY, EOLA2, EPCIP-AS1, EPOP, ESS2, FAAP100, FAAP20, FAAP24,
FAM194C, FAM241A, FAM241B, FIMP1, FMC1, FSAF1, FYB2, GOLM2, GON7, GPAT4, GRK2, GSDME, HDHD5, HIKESHI, HOATZ, HROB, IFT38, IL40, INAVA, INTS15, KCNJ5-AS1, KICS2, KNL1, KYAT1, LIAT1,
LINC01621, LINC02210, LINC02716, LINC02870, LINC02872, LINC02875, LINC02902, LINC02908, LINC02913, LINC03040, LTAP1, MACIR, MAIP1, MEIOC, METTL26, MIR1915HG, MIR646HG, MISO1, MIX23, MOSMO, MRNIP, MTNAP1, MTRES1, MTRFR, MUCL3,
MYG1, NAXD, NAXE, NCBP3, NKAPD1, NOCT, NOPCHAP1, ODAD1, ODAD3, ODR4, PCOTH, PGCKA1, PIERCE1, PKD1L1-AS1, POLR1G, POPDC1, POPDC1-AS1, POU2AF3, PRMT2IP, RAB5IF, RBIS, REX1BD, RIGI, RIOX1, RMC1,
RRM2, RTL10, S1PR3, SAXO5, SELENOH, SGF29, SLF1, SLIRP-OT1, SMIM29, SPACDR, SPMIP4, SPOUT1, STMP1, STUM, TEDC1, TEX55, TLE5, TMEM121B, TMEM250, TMEM266, TMEM267, TRAPPC14, TRIR, TRMO, TSPOAP1,
UQCC4, UQCC6, UTP25, VMA22, VPS35L, VPS50, VSIR, WHRN, XTBD1, YJU2, YJU2B, ZFTA, ZFTRAF1, ZNF22-AS1

Set: CTCF_fibroblast of pulmonary artery_hg19_1
